Organism: Xenopus laevis
Source: Alliance of Genome Resources disease annotations
Evidence codes: IEA electronic annotation

Associated genes (2):
- nf1.L (neurofibromin 1 L homeolog): implicated via orthology, IEA based on NF1 (Hsa)
- nf1.S (neurofibromin 1 S homeolog): implicated via orthology, IEA based on NF1 (Hsa)

Disease: neurofibromatosis-Noonan syndrome
A RASopathy characterized by neurofibromatosis and manifestations of Noonan syndrome including short stature, ptosis, midface hypoplasia, webbed neck, learning disabilities, and muscle weakness that has material basis in heterozygous mutation in NF1 on chromosome 17q11.2.
Identifier: DOID:0111683
Synonyms: neurofibromatosis type 1-Noonan syndrome; neurofibromatosis with Noonan phenotype; NFNS
Parent terms: is a autosomal dominant disease; is a RASopathy; is a Noonan syndrome; is a neurofibromatosis
